primary autosomal recessive microcephaly 2 with or without cortical malformations
Mus musculus, Alliance of Genome Resources disease annotations

A primary autosomal recessive microcephaly that has material basis in homozygous or compound heterozygous mutation in the WDR62 gene on chromosome 19q13.

Identifier: DOID:0070293
Synonyms: MCPH2; primary autosomal recessive microcephaly 2; primary microcephaly 2 with or without cortical malformations; primary microcephaly type 2
Parent terms: is a autosomal recessive primary microcephaly
Evidence codes: IEA electronic annotation; TAS traceable author statement

Associated genes (2):
- Wdr62 (WD repeat domain 62): implicated via orthology, IEA based on WDR62 (Hsa), Wdr62 (Dme) | implicated, TAS (Wdr62<tm1.1Jfch>) PMID:31197141
- Mapkbp1 (mitogen-activated protein kinase binding protein 1): implicated via orthology, IEA based on Wdr62 (Dme)
